# PMC6196440-12964 2018 284 MOESM2 ESM.xlsx-DEGs Down-Gene Symbol

Organism: Homo sapiens
Source: Enrichr library Rummagene signatures
Set type: gene sets mined from supplementary tables of open-access papers
Resource: https://rummagene.com/

Labelled down (1962):
A2M AASS ABCA8 ABCB8 ABCC4 ABCC9 ABCG2 ABI2 ABL2 ABLIM3 ACACB ACAN ACBD5 ACBD7 ACHE ACKR3 ACOX2 ACP7 ACSL3 ACTA2 ACTG2 ACTL6A ACTN1 ACTN2 ACTN4
ADAM15 ADAM9 ADAMTS1 ADAMTS18 ADAMTS2 ADAMTS4 ADAMTS5 ADAMTS6 ADAMTS9 ADAP1 ADARB1 ADCY1 ADCY4 ADCY5 ADCY6 ADCY9 ADGRA2 ADGRA3 ADGRB3 ADGRE1 ADGRF4 ADGRF5 ADGRG1 ADGRL2 ADGRL3
ADGRL4 ADH5 AEBP1 AEBP2 AFAP1 AFAP1L1 AFAP1L2 AFF4 AGMO AGPAT1 AGPAT4 AGRN AGT AHNAK AHNAK2 AHR AHRR AIF1L AIMP1 AJAP1 AK1 AK5 AKAP12 AKAP3 AKNAD1
AKR1C1 AKR1C2 AKR1C3 AKR1C4 AKR1E2 AKT3 AKTIP ALAS2 ALDH1A2 ALDH1B1 ALDH1L2 ALDH3A1 ALDH7A1 ALDOC ALLC ALPK3 ALS2 ALX3 AMOTL2 ANGEL2 ANGPT1 ANGPT2 ANGPTL2 ANGPTL4 ANK3
ANKMY2 ANKRD28 ANKRD34C ANKRD50 ANO2 ANO3 ANO6 ANTXR1 ANXA1 ANXA2 ANXA2P2 AOC3 AOPEP APBB2 APC APLN APLP1 APOL1 APOL2 APOL3 APOL4 APOLD1 APP AQP1 ARAP3
ARHGAP10 ARHGAP12 ARHGAP20 ARHGAP21 ARHGAP23 ARHGAP29 ARHGAP31 ARHGAP42 ARHGAP5 ARHGAP6 ARHGEF10 ARHGEF12 ARHGEF15 ARHGEF17 ARHGEF25 ARHGEF26 ARHGEF33 ARHGEF4 ARHGEF9 ARIH1 ARL13B ARL5B ARL6IP1 ARL8B ARMC8
ARMCX1 ARMCX2 ARMCX5-GPRASP2 ARSJ ARSK ART4 ARTN ARVCF ASAP1 ASAP2 ASB15 ASB9 ASGR1 ASPA ASPH ASPN ASXL3 ATF3 ATL1 ATN1 ATOH8 ATOSA ATP12A ATP1A2 ATP2A2
ATP2B3 ATP2B4 ATP2C1 ATP4B ATP5PF ATP6AP2 ATP6V1B1 ATP6V1E1 ATP7B ATP8B1 ATP9A AXL B3GALNT1 B3GALNT2 B3GNT5 B4GALNT1 B4GALT2 B4GALT5 BACE1 BACH1 BAG2 BAG3 BBOF1 BBS1 BBS2
BBS7 BCAM BCAP29 BCAR1 BCL6B BCL7C BDKRB2 BEND2 BEND6 BEX3 BFSP1 BGN BHLHE40 BLOC1S6 BLZF1 BMERB1 BMP1 BMP2 BMP4 BMPR1B BMPR2 BMX BNIP3L BPGM BRINP3
BRMS1L BST2 BTBD1 BTBD3 BTBD7 C1QTNF2 C1QTNF7 C2CD4B C5 CA5B CAB39L CABCOCO1 CABP1 CACNA1C CACNA1H CACNB1 CACNB2 CACNB3 CALCRL CALD1 CALHM2 CALHM5 CALM1 CALU CAMSAP2
CAP2 CAPN2 CAPN5 CAPN6 CAPS2 CARD10 CARMIL1 CASKIN2 CASP12 CAST CATSPERT CATSPERZ CAV1 CAV2 CAVIN1 CAVIN2 CAVIN3 CBX1 CC2D2A CCBE1 CCDC146 CCDC190 CCDC3 CCDC47 CCDC50
CCDC62 CCDC81 CCDC88A CCL1 CCL8 CCM2L CCN1 CCN2 CCN5 CCND1 CCND2 CCNL1 CCSER2 CD200 CD248 CD276 CD34 CD55 CD99L2 CDA CDC14A CDC14B CDC14C CDC42BPA CDC42BPB
CDC50A CDH11 CDH13 CDH16 CDH5 CDH6 CDK17 CDKN1A CDO1 CDR2L CEP112 CEP126 CEP162 CEP170B CEP68 CERCAM CERS6 CES1 CES1P1 CETN2 CFAP300 CFAP36 CFAP97 CFH CFI
CFL2 CGRRF1 CHMP5 CHN1 CHRD CHST1 CHST3 CHSY1 CHSY3 CHURC1 CIAO2B CIBAR1 CILK1 CKB CLBA1 CLDN14 CLDN5 CLDND1 CLEC11A CLEC14A CLEC2L CLEC3B CLIC4 CLIC5 CLK1
CLYBL CMBL CNN1 CNN3 CNNM2 CNTLN CNTNAP1 COBLL1 COG6 COL10A1 COL11A1 COL13A1 COL14A1 COL16A1 COL18A1 COL1A1 COL27A1 COL4A1 COL4A2 COL4A5 COL4A6 COL5A1 COL5A2 COL5A3 COL6A1
COL8A1 COMP COPS8 COPZ2 CORIN CORO1C CORO6 COX11 COX20 COX4I2 COXFA4L2 CPA3 CPE CPED1 CPLANE1 CPLX1 CPNE2 CPNE4 CPNE8 CPNE9 CPT1C CPXM2 CRABP1 CREM CRHBP
CRIM1 CRIP2 CRISPLD1 CRISPLD2 CRK CRLF1 CRTAC1 CRTAP CRY1 CSDE1 CSGALNACT1 CSPG4 CSRNP1 CSRNP2 CSRP1 CSRP2 CTBP2 CTDSPL CTNNA1 CTSG CTTN CTTNBP2NL CUBN CWC22 CXCL1
CXCL2 CXCL3 CYB5D2 CYB5R3 CYBRD1 CYP19A1 CYP26B1 CYP2U1 CYP4X1 CYS1 CYTH3 CYYR1 DAAM2 DAB2IP DACH1 DACT1 DBN1 DBNDD2 DCAF5 DCLK2 DCTN6 DCUN1D5 DDAH1 DDIT4 DDIT4L
DDX1 DDX47 DDX5 DDX59 DEFB119 DENND2A DENND2B DENND5A DEPP1 DES DESI2 DGKB DGKI DHH DIO2 DIO3 DIP2C DIPK1B DIPK2A DIPK2B DISP1 DIXDC1 DKK3 DLC1 DLG5
DLX5 DMD DMPK DMWD DNAAF1 DNAAF4 DNAI4 DNAJB4 DNAJB5 DNAJC13 DNAJC17 DNAJC27 DNAJC6 DNAL1 DNM1L DOCK1 DOCK4 DOCK6 DOCK9 DOK4 DOK6 DPH6 DPYD DRD4 DSE
DSEL DST DSTN DTNA DUSP15 DYNC1I1 DYNC1LI2 DYNC2H1 DYNC2LI1 DYNLT3 DYSF DZIP1 EBF1 EBF2 ECE1 ECM1 ECM2 ECPAS ECSCR EDIL3 EDN1 EDNRA EFEMP1 EFEMP2 EFHC1
EFHD1 EFNA1 EFNB2 EGFL7 EGFL8 EGLN1 EHBP1 EHD2 EID1 ELANE ELAVL2 ELN ELOVL4 EMCN EML1 EMP1 EMP2 EMX2 ENAH ENDOD1 ENG ENPEP ENSA ENTREP1 EOGT
EPAS1 EPB41L4A EPB41L5 EPDR1 EPHA3 EPHA4 EPHB4 EPHX3 EPHX4 EPN2 EPS15 EPS8 ERG ERI2 ERRFI1 ESAM ESYT2 ESYT3 ETNPPL ETS2 ETV4 EVI5 EXOC1 EXT1 EXTL2
EYA1 EYA4 F10 F2R F2RL3 FABP3 FABP4 FADS1 FADS3 FAIM FAM110B FAM114A1 FAM124B FAM131A FAM135A FAM13C FAM162B FAM177A1 FAM229B FAM241A FAM3C FAM8A1 FAP FAT1 FAT4
FBLIM1 FBLN2 FBN1 FBXL13 FBXL2 FBXL3 FBXL7 FBXO22 FBXO3 FBXO34 FER FER1L6 FERMT2 FEZ1 FEZ2 FGD1 FGD5 FGF16 FGF18 FGF2 FGF7 FGFR1 FGFR1OP2 FGFR3 FGL2
FHIP2A FHL1 FHL2 FHL5 FIGN FIGNL1 FILIP1 FILIP1L FKBP10 FKBP14 FKBP7 FLNA FLNB FLNC FLRT2 FLT1 FLYWCH1 FMNL2 FMOD FN1 FNBP1L FNDC3B FNIP2 FOSB FOSL2
FOXC2 FOXD1 FOXF2 FOXL1 FOXS1 FPGT-TNNI3K FREM3 FRMD3 FRMD4A FRY FRZB FST FSTL1 FSTL3 FXYD1 FZD1 FZD4 FZD6 FZD8 GABBR1 GABPA GABPB1 GABRD GADD45A GALNT15
GALNT17 GALNT4 GARIN4 GARRE1 GAS2L1 GASK1A GASK1B GATA2 GATA6 GBE1 GDF15 GDF6 GDNF GEM GET1 GFOD1 GGT5 GHR GHSR GINM1 GIPC3 GJA1 GJA4 GJA5 GJC1
GLDN GLI1 GLI2 GLIPR1L2 GLIS3 GLO1 GLT8D2 GNAI1 GNAO1 GNB4 GNG11 GNG12 GOLGA7 GOLM1 GOLM2 GORAB GPAA1 GPC1 GPC6 GPIHBP1 GPM6A GPM6B GPR137C GPR146 GPR161
GPR162 GPR176 GPR20 GPR21 GPR88 GPRASP2 GPSM1 GPX3 GPX8 GRAP GRAPL GRB10 GRB14 GREM2 GRHL3 GRIK2 GRIN2A GRK4 GRK5 GSDME GSTM1 GSTM3 GSTM5 GTF2H5 GTF2I
GUCY1A1 GUCY1A2 GUCY1B1 GULP1 H1-0 H2AJ HABP4 HACD1 HACE1 HAPLN1 HBA1 HBA2 HBEGF HBG1 HBG2 HCFC1R1 HDGFL3 HECTD2 HECW2 HEPH HES5 HEXIM1 HEY1 HEYL HGF
HHIP HIF1A HIF3A HIP1 HIPK3 HMCN1 HMGA2 HNMT HNRNPA0 HOGA1 HOMER1 HOXD8 HPD HRCT1 HRH1 HSD17B12 HSF2BP HSPA12A HSPA12B HSPA2 HSPA5 HSPB1 HSPB2 HSPB7 HTR2A
HTR4 HTRA1 HYAL1 HYAL2 ID4 IER3 IER3IP1 IFI44 IFI44L IFIT1 IFIT1B IFIT3 IFITM2 IFITM3 IFRD1 IFT38 IFT57 IFT80 IFTAP IGF1R IGFBP2 IGFBP3 IGFBP4 IGFBP5 IGFBP6
IGFBP7 IGFL2 IGFL3 IGFL4 IGIP IK IKBIP IL17D IMPACT ING3 INHBA INKA2 INPP1 INPP4B INPP5A INSIG2 INTU IPO11 IPO5 IQGAP1 IRAG1 IRAK2 IRF6 ISYNA1 ITFG1
ITGA1 ITGA10 ITGA11 ITGA3 ITGA5 ITGA6 ITGA7 ITGA8 ITGAV ITGB1 ITGB1BP1 ITGB4 ITGB5 ITGBL1 ITIH3 ITIH5 ITPR1 ITPRID2 ITPRIPL2 ITSN1 JAG1 JAG2 JAKMIP3 JCAD JPH1
JPH2 JUNB JUP KALRN KANK1 KANK2 KANK3 KATNAL1 KATNBL1 KAZALD1 KAZN KCMF1 KCNA5 KCNAB1 KCNB1 KCNE2 KCNE4 KCNJ2 KCNK2 KCNK3 KCNN2 KCNT2 KCTD10 KCTD12 KCTD15
KCTD3 KDR KDSR KIAA0753 KIAA1549 KIAA1671 KIDINS220 KIF13A KIF19 KIF1B KIF26A KIF5B KIF7 KIFAP3 KIFC3 KITLG KLC1 KLF11 KLF3 KLF4 KLF7 KLF9 KLHL13 KLHL20 KLHL30
KLHL42 KLHL7 KLHL9 KPNB1 KRTAP4-11 KRTAP4-3 KRTAP4-5 LAMA2 LAMA3 LAMA4 LAMA5 LAMB1 LAMB2 LAMC1 LAMP2 LANCL1 LARP1B LARP6 LATS2 LCAT LCLAT1 LCN6 LDB2 LDB3 LDLR
LEFTY2 LEPR LEPROT LGALS1 LGALS8 LGALSL LGI2 LGI4 LHFPL4 LIMCH1 LIMS2 LINGO1 LIPT2 LMCD1 LMNA LMO1 LMO3 LMO7 LMOD3 LNP1 LOX LOXL2 LPCAT2 LPGAT1 LPIN3
LPP LRCH2 LRFN4 LRP1 LRP11 LRP12 LRP4 LRRC17 LRRC32 LRRC49 LRRC4B LRRC58 LRRC8A LRRFIP1 LTBP1 LTBP2 LTC4S LTN1 LUM LUZP1 LUZP2 LY6H LYNX1 LYNX1-SLURP2 LZTR1
MACF1 MAFF MAFK MAGED2 MAGI1 MAGI2 MALL MAMDC2 MAMLD1 MAOB MAP1A MAP1B MAP2 MAP3K11 MAP3K20 MAP3K7CL MAP4 MAP4K3 MAP4K5 MAP7D3 MAPK10 MAPK3 MAPK9 MAPRE2 MARCHF7
MARK1 MAST4 MBTPS2 MCAM MCC MCTP1 MCU ME1 ME3 MECOM MEDAG MEF2A MEGF9 MEOX2 MET MFAP3L MFAP4 MFAP5 MFRP MGAM MGST3 MICAL2 MICOS10-NBL1 MICU3 MID1
MID2 MINDY2 MINDY4 MINPP1 MIOX MKRN3 MKX MLF1 MMP15 MMP19 MMP2 MMP28 MMRN1 MMRN2 MN1 MNAT1 MNS1 MOCS1 MOG MORF4L1 MORF4L2 MPDZ MPL MPP3 MPRIP
MRC2 MRGPRF MRPS18C MRPS6 MRTFB MS4A2 MSRB3 MST1 MST1L MT1X MT2A MTARC2 MTFR1 MTHFD1L MTMR11 MTMR6 MTMR9 MTR MTRF1L MTSS2 MTURN MTUS1 MUSTN1 MXRA7 MXRA8
MYADM MYCT1 MYH10 MYH11 MYL10 MYL6 MYL9 MYLK MYO10 MYO15B MYO1B MYO1C MYO1D MYO5C MYO6 MYOCD MYOF MYOM1 MYOZ1 MYOZ3 MYRIP NAB1 NACAD NALCN NALF1
NAMPT NANOS2 NAP1L1 NAP1L3 NAP1L5 NAV1 NAV2 NBL1 NBR1 NCKAP1 NCS1 NDFIP1 NDRG1 NEBL NEDD9 NEK7 NELL1 NEO1 NES NETO2 NEURL1B NEUROD6 NEXN NF1 NFASC
NFAT5 NFATC4 NFE2L2 NFIA NFIB NFIL3 NGEF NGF NHERF4 NHS NHSL1 NIBAN2 NID1 NIPSNAP2 NKX2-3 NLGN1 NMD3 NME7 NMNAT2 NNMT NOL3 NOS1AP NOS3 NOTCH3 NOTCH4
NPAS1 NPHP1 NPHP3 NPNT NPR1 NPR3 NPTN NPY1R NPY5R NR1H2 NR1H4 NR2C1 NR2F1 NR2F2 NR3C1 NR4A1 NR4A2 NR4A3 NR5A2 NRARP NRBP2 NREP NRGN NRP1 NSRP1
NT5E NTAN1 NTF3 NTN4 NTRK2 NTRK3 NUAK1 NUBPL NUCKS1 NUDT4 NUMBL NXPH3 NYNRIN OCRL ODAD3 OGN OLFM1 OLFML2A OMD OPCML OPHN1 OR1I1 OR1N2 OR4D10 OR4K2
OSBPL5 OSBPL6 OSMR P3H2 P3H3 P4HA1 P4HA2 PABIR1 PABPC4L PALLD PALM2AKAP2 PALMD PAM PANK1 PAPPA PAQR5 PARD6G PARVA PAWR PAXBP1 PCDH12 PCDH17 PCDH19 PCDH7 PCDH9
PCDHA3 PCDHB10 PCDHB13 PCDHB14 PCDHB15 PCDHB16 PCDHB2 PCDHB3 PCDHB4 PCDHB7 PCDHB8 PCDHB9 PCGF2 PCGF6 PCM1 PCYOX1 PDCD6IP PDCD7 PDCL PDE1A PDE1C PDE3A PDE4C PDE4D PDE5A
PDE8A PDE8B PDGFA PDGFB PDGFD PDGFRB PDK4 PDLIM2 PDLIM3 PDLIM4 PDLIM5 PDLIM7 PDZD4 PDZRN4 PEAK1 PEAR1 PEG3 PELI2 PELO PER1 PFN2 PGAM2 PGAP1 PGM2 PGM2L1
PGM5 PGRMC1 PHLDA2 PHLDB2 PHYHIP PICALM PID1 PIGK PIK3C2A PIP5K1C PIR PITPNM3 PITX2 PKD2 PKDCC PKHD1 PKN3 PLA2G12A PLA2G4A PLAC9 PLAT PLAU PLAUR PLCB4 PLCL1
PLEC PLEKHA1 PLEKHA4 PLEKHA6 PLEKHG2 PLEKHH2 PLK2 PLN PLOD2 PLPP1 PLPPR2 PLPPR4 PLS3 PLSCR4 PLXDC2 PLXNA2 PLXNB1 PMP22 PNMA2 PNP PNPLA8 POC1B-GALNT4 PODXL POFUT1 POGLUT3
POLI POLK PON2 POPDC1 POSTN POU2F3 POU6F1 PPFIA2 PPFIBP1 PPIC PPM1N PPP1R12A PPP1R12B PPP1R15A PPP1R3B PPP1R3C PPP2R3A PPP6R3 PRDM10 PRDM16 PRDM6 PRELID2 PRELP PREPL PRICKLE2
PRKAA1 PRKAA2 PRKAB2 PRKAG2 PRKD1 PRKN PRM2 PRMT9 PRND PROCR PROS1 PRR16 PRRG1 PRRT2 PRRX1 PRSS23 PRSS35 PRUNE2 PRXL2A PSIP1 PTBP2 PTCHD4 PTEN PTGIR PTGIS
PTGR1 PTGS2 PTH1R PTK2 PTMS PTN PTP4A1 PTPDC1 PTPN12 PTPN13 PTPN14 PTPN21 PTPRB PTPRC PTPRD PTPRG PTPRM PTPRR PTPRZ1 PTX3 PUM2 PURB PUS7 PVR PXDC1
PXDN PYGM QKI RAB11A RAB23 RAB31 RAB34 RABGAP1 RAC1 RAD50 RAD9B RADIL RAI14 RALB RALGAPA1 RAMP2 RANBP2 RANBP3L RANBP9 RAPGEF3 RAPGEF4 RAPGEF5 RAPH1 RASGEF1C RASIP1
RASL11B RASL12 RASSF8 RBFOX2 RBM20 RBM44 RBMS2 RBMS3 RBPMS RBPMS2 RCAN1 RCAN2 RCN2 RECQL REEP1 RERG RERGL RETREG1 REV3L RFK RFTN2 RFX2 RGL3 RGS11 RGS2
RGS4 RGS5 RGS7BP RHBDF1 RHOB RHOBTB1 RHOC RHOJ RIC8B RIGI RILPL1 RIMKLB RIT1 RLIM RMDN2 RMND5A RNF11 RNF112 RNF152 RNF169 RNF180 RNF182 ROBO2 ROBO4 ROCK1
ROCK2 ROM1 ROR1 RORA RP9 RPA1 RPE RPEL1 RPGR RPH3AL RPRML RPS19 RRAD RRAS RSL24D1 RSPO1 RSU1 RTL8A RTL8B RTL8C RUFY2 RUNDC3B RUNX1T1 RUSC1 RUSC2
RYK RYR3 S100A10 S100A16 S100A3 SACS SAMD5 SANBR SAP18 SAP30 SAR1A SASH1 SCARA3 SCARF1 SCARF2 SCG2 SCHIP1 SCN11A SCN4B SCOC SCP2 SCRG1 SCRN3 SDC2 SEC23A
SELENON SELENOW SEMA3C SEMA3F SEMA3G SEMA5B SEMA6C SEMA6D SENP6 SEPTIN10 SEPTIN11 SEPTIN4 SEPTIN5 SEPTIN7 SEPTIN8 SERINC1 SERPINE1 SERPINH1 SERPINI1 SESTD1 SETBP1 SETD7 SETMAR SFXN3 SGCA
SGCB SGCD SGCE SGIP1 SGMS2 SH2D1B SH3D19 SH3GLB1 SH3PXD2A SH3PXD2B SH3RF2 SH3RF3 SHANK3 SHE SHISA4 SHLD2 SHOX2 SHROOM4 SKA2 SKP1 SLC12A4 SLC16A14 SLC20A2 SLC22A4 SLC24A3
SLC25A13 SLC25A25 SLC25A36 SLC25A4 SLC29A1 SLC2A4 SLC2A5 SLC30A9 SLC35A3 SLC35E4 SLC35G2 SLC38A2 SLC39A10 SLC39A14 SLC44A1 SLC44A5 SLC48A1 SLC4A2 SLC5A3 SLC6A1 SLC6A6 SLC6A8 SLC71A1 SLC7A11 SLC7A2
SLC9B2 SLCO3A1 SLIT2 SLIT3 SLITRK4 SLK SLMAP SMAD1 SMAD2 SMAD5 SMAD6 SMAD7 SMARCA1 SMARCD3 SMARCE1 SMC2 SMC6 SMCO3 SMOC1 SMOC2 SMTN SMURF1 SNAI1 SNAI2 SNCAIP
SNED1 SNRK SNTA1 SNTB2 SNX12 SNX7 SOCS2 SOCS3 SOCS5 SOCS6 SOD3 SORBS1 SORBS2 SORBS3 SORT1 SOX13 SOX17 SOX18 SOX4 SOX6 SOX7 SPAG9 SPARCL1 SPART SPATA7
SPATS2L SPECC1L SPEG SPHKAP SPIRE1 SPP2 SPRED1 SPRY1 SPRY2 SPRY4 SPTAN1 SPTB SPTBN1 SPTSSB SRI SRP14 SRPX SRRM3 SRSF6 SSC5D SSH1 SSTR1 ST13 ST13P4 ST13P5
ST6GAL2 STAB1 STAB2 STAG1 STARD13 STARD9 STBD1 STEAP2 STEAP4 STK38L STOM STRN3 STX2 STXBP1 SUCLA2 SUGT1 SULF1 SULT1C3 SULT1C4 SUPT7L SUSD2 SUSD5 SYDE1 SYNC SYNCRIP
SYNM SYNPO SYNPO2 SYT1 SYTL2 SYTL4 SYTL5 SZRD1 TAC1 TACC1 TACR1 TAF9B TAGLN TAL1 TAMALIN TANC1 TAX1BP3 TBCA TBX15 TBX18 TBX2 TBX3 TCAF1 TCEAL1 TCEAL3
TCEAL5 TCEAL8 TCEAL9 TCF21 TCF7L1 TCF7L2 TEAD1 TEAD2 TEAD3 TEAD4 TEDDM1 TEK TEX2 TFB1M TFF3 TFPI TGFB1I1 TGFB2 TGFBR2 TGFBR3 TGM2 THBD THBS1 THBS2 THBS3
THRA THRB THSD4 THSD7A THY1 TIMP2 TIMP3 TIMP4 TINAGL1 TIPE3 TJP1 TLCD2 TLCD3A TLE2 TLE6 TLN2 TM4SF1 TM6SF1 TMC7 TMED7 TMED7-TICAM2 TMEM117 TMEM126B TMEM130 TMEM135
TMEM17 TMEM178A TMEM200A TMEM200B TMEM233 TMEM237 TMEM43 TMEM44 TMEM45A TMEM47 TMEM91 TMOD1 TMTC1 TMTC3 TMX1 TNC TNFRSF10A TNFRSF10B TNFRSF10C TNFRSF10D TNFRSF11B TNNC2 TNNI3K TNRC18 TNRC6A
TNS1 TNS2 TNXA TNXB TP53INP2 TPM1 TPM2 TPM3 TPPP TPPP3 TPSAB1 TPSB2 TRA2B TRIM23 TRIM37 TRIM54 TRIM7 TRIM9 TRIO TRIP4 TRIP6 TRNP1 TRO TRPC1 TRPC6
TSC22D1 TSPAN12 TSPAN18 TSPAN2 TSPAN9 TSPYL4 TTC28 TTC8 TTLL11 TTLL7 TUB TUBB6 TUBG2 TUBGCP5 TUG1 TULP3 TWF1 TWIST1 TWSG1 TXNDC16 TYW3 UACA UBE2Q2 UBE2V2 UBTD2
UFC1 UFSP2 UGGT2 UGP2 ULBP1 ULBP2 ULBP3 ULK2 UNC13B UQCRB USP31 USP9Y UTP25 UTRN VAMP3 VAMP7 VANGL1 VASH1 VASN VCAN VCL VEGFA VEGFC VGLL3 VGLL4
VIM VIP VIPR2 VLDLR VPS13A VPS37A VSIG10 VTI1B WASL WDFY3 WDR17 WDR26 WDR35 WDR41 WDR47 WDR86 WFDC1 WHR1 WLS WRN WSB1 WSCD1 WSCD2 WTIP WWTR1
XPOT XRN2 YAP1 YWHAG ZBTB10 ZBTB16 ZBTB43 ZBTB47 ZBTB7C ZC3H12C ZCCHC14 ZDHHC1 ZEB1 ZEB2 ZFHX3 ZFP1 ZFP37 ZFYVE21 ZFYVE9 ZHX1 ZHX3 ZIC1 ZMPSTE24 ZMYND11 ZNF205
ZNF23 ZNF280D ZNF385A ZNF449 ZNF503 ZNF532 ZNF583 ZNF618 ZNF692 ZNF706 ZNHIT6 ZRANB1

Study: PMC6196440
